Organism: Homo sapiens
Source: MSigDB 2026.2.Hs, GO biological process

Members (127):
PPM1F, PEAK1, PLAU, UTRN, MIR92A1, RHOD, DMD, PTEN, EMP2, ANKRD28, ACTG1, SEMA3E, NEXMIF, HRG, ROCK2, SLK, DAPK3, THBS1, NRP1, CSF1, RCC2, PTPRJ, LIMCH1, ROCK1, SLC9A1,
CCR7, CEACAM6, PTPRA, RNF7, DLC1, KDR, PLET1, PKHD1, TLN1, GPM6B, ARHGAP6, ACVRL1, EPHA3, DISC1, RAC1, APOD, BST1, POSTN, CFL1, NF2, MINK1, PTK2B, SKAP1, SFRP1, CCL28,
MMP12, CCL21, IQSEC1, CAMSAP3, S100A10, FUT1, CDH13, SMAD3, VEGFA, CLASP1, MIR29C, CD36, JUP, FERMT1, GFUS, TSC1, THY1, DAG1, MACF1, HOXA7, PTK2, DMTN, GREM1, CX3CL1, DUSP3,
FAM107A, RASA1, EPHA1, CDK6, CDKN2A, TEK, RRAS, SDC4, ABL1, NF1, RIN2, CCL25, GDPD2, EFNA5, CUL5, CORO1C, PLEKHA2, JAG1, PIK3CB, CASK, COL16A1, CAPN2, ADAM15, LEF1, CLASP2,
VCL, DUSP22, SRC, RAB40C, PRKCA, EFEMP2, PLPP3, CIB1, FERMT2, ACER2, CD3E, ITGB1BP1, MYOC, LDB1, MIR192, MMP14, MAP4K4, MIR939, OSBPL3, GSK3B, RHOA, HPSE, VAPA, SERPINE1, WNT4,
PHLDB2, AJAP1

Gene set: GOBP_REGULATION_OF_CELL_MATRIX_ADHESION
regulation of cell-matrix adhesion
Exact source: GO:0001952
